self proteolysis
Homo sapiens, Gene Ontology annotations

The hydrolysis of proteins into smaller polypeptides and/or amino acids by cleavage of their own peptide bonds.

Identifier: GO:0097264
Synonyms: self-proteolysis
Parent terms: is a proteolysis
Child terms with annotated genes: calcium-dependent self proteolysis (1)
Aspect: biological process
Evidence codes: IDA direct assay; IEA electronic annotation; IMP mutant phenotype; ISS sequence or structural similarity

Genes annotated directly (8):
- CAPN7 (calpain 7): involved in, IDA PMID:20849418
- CASP8 (caspase 8): involved in, ISS; IEA
- CAPN1 (calpain 1): involved in, IDA PMID:8769305; IDA PMID:8954105
- CARD8 (caspase recruitment domain family member 8): involved in, IDA PMID:33542150
- CAPN3 (calpain 3): involved in, IDA (has input CAPN3) PMID:9642272
- ADGRV1 (adhesion G protein-coupled receptor V1): involved in, ISS
- TMPRSS6 (transmembrane serine protease 6): involved in, IMP PMID:25156943
- NLRP1 (NLR family pyrin domain containing 1): involved in, IDA PMID:33093214
